Organism: Homo sapiens
Source: Probes & Drugs

Targets (7):
- CCNT1 (cyclin T1): cellular pActivity 7.42
- CDK9 (cyclin dependent kinase 9): cellular pActivity 7.42
- CCNK (cyclin K): cellular pActivity 6.48
- CDK2 (cyclin dependent kinase 2): cellular pActivity 7.92
- CCNE1 (cyclin E1): cellular pActivity 7.92
- CDK13 (cyclin dependent kinase 13): cellular pActivity 6.48
- CDK12 (cyclin dependent kinase 12): cellular pActivity 6.52

Compound: PD238785
